Disease: developmental and epileptic encephalopathy 13
Species: Danio rerio
Database: Alliance of Genome Resources disease annotations
Description: A developmental and epileptic encephalopathy characterized by onset of intractable seizures in the first year of life with impaired development or developmental regression after seizure onset that has material basis in heterozygous mutation in the SCN8A gene on chromosome 12q13.
Identifier: DOID:0080445
Synonyms: DEE13; early infantile epileptic encephalopathy 13; EIEE13
Parent terms: is a early infantile epileptic encephalopathy; is a autosomal dominant disease; is a developmental and epileptic encephalopathy
Evidence codes: IEA electronic annotation

Associated genes (2):
- scn8aa (sodium channel, voltage gated, type VIII, alpha subunit a): implicated via orthology, IEA based on SCN8A (Hsa), Scn8a (Mmu)
- scn8ab (sodium channel, voltage gated, type VIII, alpha subunit b): implicated via orthology, IEA based on SCN8A (Hsa), Scn8a (Mmu)
